Organism: Drosophila melanogaster
Source: Gene Ontology annotations
Aspect: cellular component
Evidence codes: IBA biological aspect of ancestor; IDA direct assay; IEA electronic annotation; ISS sequence or structural similarity

Genes annotated directly (8):
- AP-1-2beta (Adaptor Protein complex 1/2, beta subunit): located in, IDA PMID:8006084
- AP-1sigma (Adaptor Protein complex 1, sigma subunit): located in, IEA
- AP-2alpha (Adaptor Protein complex 2, alpha subunit): located in, IDA PMID:9118220
- CG8176 (uncharacterized protein): is active in, IBA | located in, ISS; IEA
- CG9132 (uncharacterized protein): located in, ISS PMID:14555962
- Chc (Clathrin heavy chain): located in, IDA PMID:20067992
- Cortactin (cortactin): located in, IEA
- lap (like-AP180): is active in, IBA | located in, IDA PMID:9883738; IEA

Further genes annotated to more specific terms (6):
- AP-2mu (Adaptor Protein complex 2, mu subunit)
- AP-2sigma (Adaptor Protein complex 2, sigma subunit)
- Clc (Clathrin light chain)
- Eps-15 (Epidermal growth factor receptor pathway substrate clone 15)
- stnB (stoned B)
- VAChT (Vesicular acetylcholine transporter)

GO term: clathrin-coated pit
A part of the endomembrane system in the form of an invagination of a membrane upon which a clathrin coat forms, and that can be converted by vesicle budding into a clathrin-coated vesicle. Coated pits form on the plasma membrane, where they are involved in receptor-mediated selective transport of many proteins and other macromolecules across the cell membrane, in the trans-Golgi network, and on some endosomes.
Identifier: GO:0005905
Synonyms: coated pit
Parent terms: is a membrane; part of endomembrane system
Child terms with annotated genes: clathrin coat of coated pit (9)
